Disease: Sandestig-Stefanova syndrome
Species: Homo sapiens
Database: Rat Genome Database disease ontology annotations
Description: A syndrome that is characterized by microcephaly, trigonocephaly, congenital cataracts, microphthalmia, facial findings, camptodactyly, periventricular white matter loss, thin corpus callosum, delayed myelination, and poor prognosis and that has material basis in homozygous mutation in the NUP188 gene on chromosome 9q34.
Identifier: DOID:0081272
Synonyms: SANDSTEF
Parent terms: is a autosomal recessive disease; is a syndrome; is a Congenital, Hereditary, and Neonatal Diseases and Abnormalities
Evidence codes: IAGP association of genotype and phenotype

Genes annotated directly (1):
- NUP188 (nucleoporin 188): IAGP from ClinVar; IAGP from OMIM; IAGP from ClinVar PMID:25741868
